Organism: Homo sapiens
Source: GenCC gene-disease validity submissions

Genes (1):
- F2 (coagulation factor II, thrombin): definitive (autosomal recessive, ClinGen) PMID:1334372 PMID:1421398; strong (autosomal recessive, Labcorp Genetics (formerly Invitae)) PMID:613679 PMID:8839854; strong (autosomal recessive, Laboratory for Molecular Medicine); supportive (autosomal recessive, Orphanet) PMID:20301327 PMID:23852823; 1 more

Disease: congenital prothrombin deficiency
Identifier: MONDO:0013361
